Top 500 down genes for SARS-CoV-2 infection in Rhesus macaques at Group 2 dose in PBMCs at 4 DPI from GSE156701
Homo sapiens, Enrichr library COVID-19 Related Gene Sets 2021

Study: GSE156701
Set type: gene sets from coronavirus studies: infection signatures, host interactors and screen hits
Resource: https://maayanlab.cloud/covid19/

Genes (456):
CTBS, RASSF2, ZBED5, SENP5, TRMT112, ANKRD2, DRC12, SAMD8, FCRLB, PRDX6, AGO4, TRA2A, TMEM71, TMOD1, WBP1L, ARRDC4, AQP9, UBTD1, NFAM1, SLC28A3, RPGR, PCBP2, ZBED4, SH3BP5L, FTH1,
ING3, PDE6H, CLEC4E, CD300LD, RWDD3, COL15A1, CD1B, RNF10, HECW2, CLYBL, RPL38, TCL1A, BCL10, HIC2, FUCA1, ZDHHC11, CPD, CEP135, LRIF1, ICA1, IL33R, SLC19A1, ZNF429, NIPA2, ADGRF3,
RPS4X, ZNF573, IDO2, BCL2L1, APMAP, CLTB, LAMP2, PDLIM1, KDM4B, KCTD7, ZNF608, BNIPL, FUZ, FBXW11, RPS19, HAL, CYBRD1, ATP11A, CAMKK2, CD177, ADORA3, SLC2A14, CSDE1, DNAJB2, ZNF8,
KLHL2, RC3H1, CD46, TPST1, ATP1B1, SUV39H2, ZFP62, FIG4, MAP3K6, CCNJL, HEXIM2, CETP, CPA3, SPP1, TIPRL, RTN1, ETV3, IVNS1ABP, RAB6A, NDUFAF6, PPTC7, KCTD12, PIGL, SPECC1, RFX2,
TESK2, ZNF217, BTF3L4, SESN1, MAP3K15, TRIM58, PIK3R6, IL6R, GIGYF1, PELI2, ZNF749, MMRN1, ABLIM2, POU3F1, DMPK, LYSMD3, ABHD12, RUNDC3A, ANGPTL1, ANKRD22, XYLT1, REPS2, SLC41A2, ERMAP, CCNI,
TMCC1, PCDHGB7, GALNT3, CDC7, TCP11L2, TMEM183A, AKAP7, PADI4, HOMER3, PHOSPHO1, KIAA0319, KDM1B, CYP4F3, PELI1, GRINA, RP2, MSL1, ASB7, SULF2, ZNF646, CCDC125, MGLL, AKT3, BMAL1, PTK2,
PET100, EFR3B, LMNB1, VPS37B, NGRN, OLA1, FAM43A, CYB5R4, ST6GALNAC2, PYGL, KIT, CUX1, UBE2G2, IFT57, ZBTB18, PAQR9, DLGAP1, GPR135, MYH10, TMEM54, DENND3, SLC23A1, CYSTM1, EIF3K, PLAUR,
RRAGD, CNR2, TP53INP1, PAK1, POLD3, GSR, RTN3, BBS2, CSF2RB, CHMP3, ACTR2, SMNDC1, MOB1B, GK, CLIP1, TRIM2, COX6B2, NFIX, TALDO1, P2RY1, FURIN, LONRF3, CYP2U1, RELL1, EEPD1,
CRISPLD2, NEBL, TMEM39B, NHSL2, CNST, ARHGEF5, BCAR3, USP28, PFKFB4, IGF2R, SDK2, HADHB, HTRA2, RGCC, TNS1, ARRB2, LPP, ADAM19, CHST2, CDK5R1, RAB32, NFASC, CEACAM8, TEX2, COL18A1,
SHISA8, SOBP, RBM23, PPP1CB, FAM135A, PRLR, PTTG1IP, DENND4A, FAR2, NFKBID, ALAS2, FOXD1, DSE, PARM1, H6PD, GNE, ZNF26, DHRS7, ORM1, MMP10, QPCT, LRRK2, SLC12A5, OR2A5, WNK2,
FNBP1L, WDR20, HCAR2, DGAT2, IFT74, SLC25A16, PNRC1, CD300LB, MEGF9, LRRC4, ZNF853, C2CD2L, ALOX5, ICAM3, AMMECR1L, DRC9, PARD6A, GALNT1, KATNBL1, FCER1A, RPL10, RMND5A, ATP7A, IFRD1, ADORA2B,
EXOC6, UCK1, S100A1, MGAM, GCHFR, NECAP1, NR2F6, ULK1, CDKL5, DCUN1D1, RGL2, MIB2, CSGALNACT1, CERK, ATP13A3, CETN2, ZCCHC8, GKAP1, UBA52, PPP3CA, ADIPOR1, CDKL2, PTPRN2, SLC35E1, EYA3,
EEF1B2, SERF2, RPL32, PTGS2, GCNT1, SIPA1L2, IGF2BP3, MXI1, TEKT1, RPRD1A, EIF3L, HOPX, JPH3, SPTB, HDAC9, BDKRB1, MPHOSPH6, SLC2A1, VCL, SHCBP1, ABHD5, SORL1, MIMS2, TGFBR1, GCA,
EFHC2, PLXNC1, TGIF1, RAB11FIP4, TMEM164, OLIG1, STRADB, ENTPD1, BMX, FBP1, ALCAM, SLC25A29, IPMK, TG, IL1B, ARID3B, GNAQ, PXT1, LPCAT1, USE1, CNOT8, NAMPT, YBX1, ARHGAP39, PLEKHM3,
PPP1R12B, SRXN1, OSBPL9, SLC13A4, VPS9D1, FOXN3, HSPA1L, KAZN, TSPAN7, KLHDC8A, CHML, PROK2, AP1S3, CPEB2, AK7, ITLN1, TMEM120B, HYAL3, CMC1, POLR2D, BASP1, CDK19, RAF1, FAM167B, RGS18,
SETD9, ZNF814, FAM220A, SRGN, ICAM4, ZNF253, RUSC2, RAB11A, WIPI1, NLRP6, MOK, MAP3K5, CCDC28A, TEX14, NCF4, NEK6, CDK5RAP3, STX3, AMFR, SP6, SELENBP1, RSPH3, MME, YPEL5, FCHO2,
RPS6KA2, ENTPD3, FOXD2, NRL, DDIT4, PGM2L1, SH3BGRL, CD59, VPS37C, ELFN2, NTRK1, PGLYRP1, DRC8, THAP5, PPM1F, SENP2, BABAM1, SLC25A19, ZNF124, NTNG2, AIF1, UIMC1, ASPRV1, CAMSAP2, CCNG2,
OPN3, UCMA, BCL6, RAP1A, ATP8B4, CCNYL1, UBALD1, BPI, HEBP2, LPCAT2, SERPINE2, RPL22, SLC25A6, CHRNG, FAM110C, WIF1, RPL22L1, PHAX, USP32, EEF2, MTMR10, SLC24A1, EGLN1, PDCD5, DNAJC18,
SEC31B, HEXIM1, CABLES1, DGKG, BDKRB2, MUC12
